regulation of natural killer cell differentiation
Homo sapiens, Gene Ontology annotations

Any process that modulates the frequency, rate or extent of natural killer cell differentiation.

Identifier: GO:0032823
Synonyms: regulation of NK cell differentiation
Parent terms: is a regulation of natural killer cell activation; is a regulation of lymphocyte differentiation
Regulates: regulates natural killer cell differentiation
Child terms with annotated genes: positive regulation of natural killer cell differentiation (4)
Aspect: biological process
Evidence codes: IEA electronic annotation; ISS sequence or structural similarity

Genes annotated directly (2):
- ZNF683 (zinc finger protein 683): involved in, ISS
- PRDM1 (PR/SET domain 1): involved in, ISS; IEA

Further genes annotated to more specific terms (4):
- AXL (AXL receptor tyrosine kinase)
- ZBTB1 (zinc finger and BTB domain containing 1)
- GAS6 (growth arrest specific 6)
- RASGRP1 (RAS guanyl releasing protein 1)
